Set: RNA phosphodiester bond hydrolysis (GO:0090501)
Species: Caenorhabditis elegans
Database: WormEnrichr library GO Biological Process 2018
Set type: genes annotated to a Gene Ontology biological process

Genes (18):
clpf-1, cpsf-1, csr-1, dcr-1, H35B03.2, K12D12.5, parn-1, pcf-11, pfs-2, popl-1, popl-7, rde-8, rnh-1.0, rnh-1.1, rnh-1.3, suf-1, T09F3.5, Y48A6B.3
